# regulation of action potential

Organism: Homo sapiens
Source: miEAA, miRPathDB GO Biological process mature

microRNAs (1):
hsa-miR-21-5p
